U2 small nuclear ribonucleoprotein
Homo sapiens, HGNC gene groups

The U2 snRNP complex is involved in pre-mRNA splicing events. U2 snRNP plays a role in the recognition of the 3 prime splice site and the branch site in introns. References: PMID:28348170, PMID:27991914, PMID:17996698.

Identifier: HGNC group 1501
Parent terms: subgroup of Spliceosomal A complex; subgroup of Spliceosomal C complex; subgroup of Spliceosomal B complex; subgroup of Spliceosomal Bact complex; subgroup of Spliceosomal P complex
Child terms with annotated genes: Sm spliceosomal proteins (SNRP) (8); SF3b complex (7); SF3a complex (SF3A) (3)

Members (6):
- RNU2-1 (RNA, U2 small nuclear 1)
- SF3A1 (splicing factor 3a subunit 1)
- SF3A3 (splicing factor 3a subunit 3)
- SNRPA1 (small nuclear ribonucleoprotein polypeptide A')
- SF3A2 (splicing factor 3a subunit 2)
- SNRPB2 (small nuclear ribonucleoprotein polypeptide B2)

Further genes annotated to more specific terms (15):
- PHF5A (PHD finger protein 5A)
- SF3B1 (splicing factor 3b subunit 1)
- SF3B2 (splicing factor 3b subunit 2)
- SF3B3 (splicing factor 3b subunit 3)
- SF3B4 (splicing factor 3b subunit 4)
- SF3B5 (splicing factor 3b subunit 5)
- SF3B6 (splicing factor 3b subunit 6)
- SNRPB (small nuclear ribonucleoprotein polypeptides B and B1)
- SNRPD1 (small nuclear ribonucleoprotein D1 polypeptide)
- SNRPD2 (small nuclear ribonucleoprotein D2 polypeptide)
- SNRPD3 (small nuclear ribonucleoprotein D3 polypeptide)
- SNRPE (small nuclear ribonucleoprotein polypeptide E)
- SNRPF (small nuclear ribonucleoprotein polypeptide F)
- SNRPG (small nuclear ribonucleoprotein polypeptide G)
- SNRPN (small nuclear ribonucleoprotein polypeptide N)
